GO term: intraciliary transport
Species: Rattus norvegicus
Database: Gene Ontology annotations
Description: The bidirectional movement of large protein complexes along microtubules within a cilium, mediated by motor proteins.
Identifier: GO:0042073
Synonyms: intraflagellar transport; intraflagellar transport involved in cilium organization; intraflagellar transport involved in microtubule-based flagellum organisation
Parent terms: is a transport along microtubule; part of cilium organization
Child terms with annotated genes: intraciliary anterograde transport (8); intraciliary retrograde transport (16); intraciliary transport involved in cilium assembly (7)
Aspect: biological process
Evidence codes: IBA biological aspect of ancestor; IEA electronic annotation; ISO sequence orthology; ISS sequence or structural similarity

Genes annotated directly (7):
- Cilk1 (ciliogenesis associated kinase 1): involved in, ISS; IBA; ISO
- Daw1 (dynein assembly factor with WD repeats 1): acts upstream of or within positive effect, ISS
- Ift27 (intraflagellar transport 27): involved in, IEA; ISO
- Ift46 (intraflagellar transport 46): involved in, IEA; IBA
- Ift56 (intraflagellar transport 56): involved in, ISS; IEA; ISO
- Ift81 (intraflagellar transport 81): involved in, IEA; IBA
- Lca5 (lebercilin LCA5): acts upstream of or within, ISS; ISO | involved in, IBA

Genes annotated directly: involved in, IBA (9):
Ift57, Dync2i2, Lca5l, Ift54, Mak, Ift172, Ift70b, Ift70a2, Ift52

Genes annotated directly: involved in, IEA (4):
- Dync2i1 (dynein 2 intermediate chain 1)
- Ift74 (intraflagellar transport 74)
- Ift25 (intraflagellar transport 25)
- Ift70a1 (intraflagellar transport 70A1)

Genes annotated directly: involved in, ISO (5):
- Ift122 (intraflagellar transport 122)
- Kif3b (kinesin family member 3B)
- Rabl2 (RAB, member of RAS oncogene family like 2)
- Rpgr (retinitis pigmentosa GTPase regulator)
- Wdr35 (WD repeat domain 35)

Genes annotated directly: acts upstream of or within, ISO (8):
Arl3 Bbs12 Cep131 Ift140 Ift20 Nme7 Ssna1 Tub

Further genes annotated to more specific terms (12):
Dynlt2b, Dynll1, Tulp3, Grk2, Ttc21b, Dync2li1, Arrb1, Pcm1, Ift43, Wdr19, Ssx2ip, Dync2h1
